# metathoracic dorsal trichome

Organism: Drosophila melanogaster
Source: FlyBase phenotype annotations (phenotypic class, or the anatomical structure affected)

Any larval dorsal hair (FBbt:00004980) that is part of some metathoracic segment (FBbt:00000019).

Genes whose perturbation gives this phenotype (1):
- f (forked): f<36a> PMID:8244011; f<hd> PMID:8244011; f<14K> PMID:8244011

Identifier: FBbt:00002780
Parent terms: is a larval dorsal hair; part of larval metathoracic segment
